# EPHA5

Organism: Homo sapiens
Source: Harmonizome dataset Kinase Library Tyrosine Kinome Atlas
Set type: kinase
Association: substrate-kinase associations from high-thorughput and low-thoroughput phosphoproteomics data
Measurement: protein expression by mass spectrometry

EPH receptor A5. This gene belongs to the ephrin receptor subfamily of the protein-tyrosine kinase family. EPH and EPH-related receptors have been implicated in mediating developmental events, particularly in the nervous system. Receptors in the EPH subfamily typically have a single kinase domain and an extracellular region containing a Cys-rich domain and 2 fibronectin type III repeats. The ephrin receptors are divided into 2 groups based on the similarity of their extracellular domain sequences and their affinities for binding ephrin-A and ephrin-B ligands. Alternatively spliced transcript variants encoding different isoforms have been described. [provided by RefSeq, Aug 2013] (NCBI Entrez Gene Database, 2044)

Genes (100):
THEMIS2 IPO8 ZNF598 RABL6 RNF2 DYNC1LI2 DPF2 CENPE TWF1 MCEMP1 LSM14B GUCY1B1 HBS1L SLC12A5 FHIT CFAP97 YEATS2 LRBA ARHGEF16 PTPRB PRRC2B GAPT FHOD1 PRRG1 ARHGEF40
PSMC3 IKZF3 ARAP3 DYNC1LI1 CAPN2 SH2D1B GREB1 ARRDC3 NAP1L1 VPS28 IFITM2 ARID4B MAGED2 NDUFV2 CNOT9 TWF2 SHTN1 FYB2 COPB2 ZSCAN25 C9orf78 SHE LY6G6F MS4A2 LCP2
ALOX5 PRKACB PPBP MCC ABCC2 SLC39A3 STING1 KCTD12 RPS6KB2 ARHGAP35 ARHGAP5 SPTLC2 RABGAP1L CALML5 CMPK1 PSMB4 EPHB6 ACOX1 NMT1 POMGNT1 PDZK1IP1 CEP43 KCNN1 TRIM9 MUC16
F5 GOLIM4 SH3BP2 PRAM1 CD244 KRT9 N4BP3 RAD9A POLR1A TRIP11 KLC3 CEACAM3 SF3A3 CD300LB VSTM4 FGD6 EPB41L5 DOK2 PTPRH DPH6 DAPP1 NECTIN3 CENPF NYAP2 LST1
